# Mesenchymal cells, Melanoma

Organism: Mus musculus
Source: singleCellBase
Tissue: Melanoma

Markers, PMID 31685822 (1):
- Pdgfra (platelet derived growth factor receptor, alpha polypeptide)

Papers: A novel Mouse model demonstrates that oncogenic melanocyte stem cells engender melanoma resembling Human disease
